Organism: Homo sapiens
Source: miEAA, miRPathDB GO Biological process mature

microRNAs (4):
- hsa-miR-101-3p
- hsa-miR-193b-3p
- hsa-miR-200a-3p
- hsa-miR-448

microRNA set: cerebellar cortex development
